Organism: Homo sapiens
Source: miEAA, GO Annotations indirect mature

microRNAs (497):
hsa-let-7a-5p, hsa-let-7b-5p, hsa-let-7c-5p, hsa-let-7d-5p, hsa-let-7e-5p, hsa-let-7f-2-3p, hsa-let-7f-5p, hsa-let-7g-5p, hsa-let-7i-5p, hsa-miR-1-3p, hsa-miR-101-3p, hsa-miR-103a-2-5p, hsa-miR-103a-3p, hsa-miR-106a-5p, hsa-miR-106b-3p, hsa-miR-106b-5p, hsa-miR-107, hsa-miR-10a-5p, hsa-miR-1182, hsa-miR-1185-1-3p, hsa-miR-1185-2-3p, hsa-miR-1199-5p, hsa-miR-1200, hsa-miR-1205, hsa-miR-1207-3p,
hsa-miR-1207-5p, hsa-miR-1224-5p, hsa-miR-1227-5p, hsa-miR-1228-3p, hsa-miR-1228-5p, hsa-miR-122b-3p, hsa-miR-1233-3p, hsa-miR-1237-3p, hsa-miR-1237-5p, hsa-miR-1238-3p, hsa-miR-124-3p, hsa-miR-1248, hsa-miR-1249-3p, hsa-miR-1252-3p, hsa-miR-1252-5p, hsa-miR-1253, hsa-miR-125a-3p, hsa-miR-1271-5p, hsa-miR-1273h-5p, hsa-miR-1276, hsa-miR-128-1-5p, hsa-miR-128-2-5p, hsa-miR-128-3p, hsa-miR-1283, hsa-miR-1304-5p,
hsa-miR-130a-3p, hsa-miR-130b-3p, hsa-miR-130b-5p, hsa-miR-132-3p, hsa-miR-1321, hsa-miR-1343-3p, hsa-miR-135b-5p, hsa-miR-136-3p, hsa-miR-140-5p, hsa-miR-142-3p, hsa-miR-142-5p, hsa-miR-144-3p, hsa-miR-145-5p, hsa-miR-1470, hsa-miR-147a, hsa-miR-148a-3p, hsa-miR-148b-3p, hsa-miR-149-3p, hsa-miR-149-5p, hsa-miR-151a-3p, hsa-miR-155-5p, hsa-miR-15a-3p, hsa-miR-15a-5p, hsa-miR-15b-5p, hsa-miR-16-5p,
hsa-miR-17-5p, hsa-miR-181a-5p, hsa-miR-181c-5p, hsa-miR-182-5p, hsa-miR-1827, hsa-miR-183-5p, hsa-miR-186-3p, hsa-miR-186-5p, hsa-miR-18a-5p, hsa-miR-1909-3p, hsa-miR-190a-3p, hsa-miR-1910-3p, hsa-miR-1914-3p, hsa-miR-192-5p, hsa-miR-193a-3p, hsa-miR-193b-3p, hsa-miR-195-5p, hsa-miR-196a-5p, hsa-miR-196b-5p, hsa-miR-197-3p, hsa-miR-1972, hsa-miR-198, hsa-miR-199a-5p, hsa-miR-19a-3p, hsa-miR-19b-3p,
hsa-miR-202-3p, hsa-miR-202-5p, hsa-miR-203b-3p, hsa-miR-204-3p, hsa-miR-204-5p, hsa-miR-20a-5p, hsa-miR-20b-5p, hsa-miR-21-3p, hsa-miR-21-5p, hsa-miR-211-3p, hsa-miR-211-5p, hsa-miR-215-5p, hsa-miR-216a-3p, hsa-miR-216a-5p, hsa-miR-218-5p, hsa-miR-219b-5p, hsa-miR-22-3p, hsa-miR-23b-5p, hsa-miR-24-3p, hsa-miR-2467-3p, hsa-miR-25-5p, hsa-miR-2682-5p, hsa-miR-26a-5p, hsa-miR-26b-5p, hsa-miR-27a-3p,
hsa-miR-27a-5p, hsa-miR-27b-3p, hsa-miR-296-5p, hsa-miR-297, hsa-miR-29a-3p, hsa-miR-29b-3p, hsa-miR-301a-3p, hsa-miR-301b-3p, hsa-miR-302b-3p, hsa-miR-302d-3p, hsa-miR-3065-5p, hsa-miR-30a-3p, hsa-miR-30a-5p, hsa-miR-30b-3p, hsa-miR-3116, hsa-miR-3121-3p, hsa-miR-3124-3p, hsa-miR-3125, hsa-miR-3127-3p, hsa-miR-3133, hsa-miR-3140-3p, hsa-miR-3149, hsa-miR-3150b-3p, hsa-miR-3153, hsa-miR-3154,
hsa-miR-3156-5p, hsa-miR-3163, hsa-miR-3180, hsa-miR-3180-3p, hsa-miR-3183, hsa-miR-3184-5p, hsa-miR-3187-3p, hsa-miR-3190-5p, hsa-miR-3192-5p, hsa-miR-3196, hsa-miR-32-5p, hsa-miR-3200-5p, hsa-miR-320c, hsa-miR-330-3p, hsa-miR-331-3p, hsa-miR-335-5p, hsa-miR-338-3p, hsa-miR-339-5p, hsa-miR-33a-3p, hsa-miR-33a-5p, hsa-miR-33b-5p, hsa-miR-342-5p, hsa-miR-34a-5p, hsa-miR-34b-5p, hsa-miR-34c-5p,
hsa-miR-3529-3p, hsa-miR-3529-5p, hsa-miR-3609, hsa-miR-3612, hsa-miR-3621, hsa-miR-365a-3p, hsa-miR-3665, hsa-miR-3666, hsa-miR-3667-3p, hsa-miR-3675-3p, hsa-miR-3681-3p, hsa-miR-3689a-3p, hsa-miR-3689b-3p, hsa-miR-3689c, hsa-miR-369-5p, hsa-miR-3690, hsa-miR-370-3p, hsa-miR-372-3p, hsa-miR-373-3p, hsa-miR-375-3p, hsa-miR-376c-3p, hsa-miR-377-3p, hsa-miR-377-5p, hsa-miR-378g, hsa-miR-379-3p,
hsa-miR-379-5p, hsa-miR-380-3p, hsa-miR-382-3p, hsa-miR-384, hsa-miR-3916, hsa-miR-3927-3p, hsa-miR-3937, hsa-miR-3938, hsa-miR-3978, hsa-miR-409-3p, hsa-miR-410-3p, hsa-miR-411-3p, hsa-miR-423-5p, hsa-miR-424-5p, hsa-miR-4254, hsa-miR-4257, hsa-miR-4270, hsa-miR-4276, hsa-miR-4284, hsa-miR-4286, hsa-miR-4287, hsa-miR-4291, hsa-miR-4292, hsa-miR-4295, hsa-miR-4302,
hsa-miR-4308, hsa-miR-4310, hsa-miR-4311, hsa-miR-4316, hsa-miR-4324, hsa-miR-4418, hsa-miR-4435, hsa-miR-4438, hsa-miR-4441, hsa-miR-4446-5p, hsa-miR-4450, hsa-miR-4458, hsa-miR-4463, hsa-miR-4469, hsa-miR-448, hsa-miR-4480, hsa-miR-4482-3p, hsa-miR-4488, hsa-miR-4492, hsa-miR-4495, hsa-miR-4498, hsa-miR-4499, hsa-miR-449a, hsa-miR-449b-3p, hsa-miR-449b-5p,
hsa-miR-449c-5p, hsa-miR-4500, hsa-miR-4505, hsa-miR-4511, hsa-miR-4514, hsa-miR-4528, hsa-miR-4529-5p, hsa-miR-4533, hsa-miR-4537, hsa-miR-454-3p, hsa-miR-455-3p, hsa-miR-455-5p, hsa-miR-4637, hsa-miR-4638-3p, hsa-miR-4640-5p, hsa-miR-4643, hsa-miR-4645-5p, hsa-miR-4646-5p, hsa-miR-4649-3p, hsa-miR-4650-5p, hsa-miR-4655-5p, hsa-miR-466, hsa-miR-4667-3p, hsa-miR-4668-5p, hsa-miR-4671-3p,
hsa-miR-4673, hsa-miR-4684-5p, hsa-miR-4685-3p, hsa-miR-4690-5p, hsa-miR-4692, hsa-miR-4694-5p, hsa-miR-4697-5p, hsa-miR-4706, hsa-miR-4722-5p, hsa-miR-4723-3p, hsa-miR-4726-5p, hsa-miR-4728-5p, hsa-miR-4731-5p, hsa-miR-4732-5p, hsa-miR-4739, hsa-miR-4749-5p, hsa-miR-4751, hsa-miR-4753-3p, hsa-miR-4753-5p, hsa-miR-4755-5p, hsa-miR-4756-5p, hsa-miR-4763-3p, hsa-miR-4768-5p, hsa-miR-4781-5p, hsa-miR-4784,
hsa-miR-4789-3p, hsa-miR-4796-3p, hsa-miR-4803, hsa-miR-486-3p, hsa-miR-487b-3p, hsa-miR-488-3p, hsa-miR-490-3p, hsa-miR-491-5p, hsa-miR-495-3p, hsa-miR-497-5p, hsa-miR-5001-5p, hsa-miR-5003-5p, hsa-miR-5004-5p, hsa-miR-5006-3p, hsa-miR-505-3p, hsa-miR-505-5p, hsa-miR-5088-3p, hsa-miR-509-3-5p, hsa-miR-509-5p, hsa-miR-513a-5p, hsa-miR-515-5p, hsa-miR-516b-5p, hsa-miR-518c-5p, hsa-miR-5194, hsa-miR-5197-3p,
hsa-miR-519a-3p, hsa-miR-519b-3p, hsa-miR-519c-3p, hsa-miR-519d-3p, hsa-miR-519e-5p, hsa-miR-520a-3p, hsa-miR-523-3p, hsa-miR-526b-3p, hsa-miR-541-5p, hsa-miR-544b, hsa-miR-545-3p, hsa-miR-548ae-3p, hsa-miR-548ah-3p, hsa-miR-548ah-5p, hsa-miR-548aj-3p, hsa-miR-548am-3p, hsa-miR-548aq-3p, hsa-miR-548c-3p, hsa-miR-548j-3p, hsa-miR-548u, hsa-miR-548x-3p, hsa-miR-551b-5p, hsa-miR-5571-3p, hsa-miR-5590-3p, hsa-miR-567,
hsa-miR-5680, hsa-miR-5688, hsa-miR-570-3p, hsa-miR-574-5p, hsa-miR-577, hsa-miR-5787, hsa-miR-582-5p, hsa-miR-590-5p, hsa-miR-595, hsa-miR-606, hsa-miR-6080, hsa-miR-6086, hsa-miR-610, hsa-miR-6125, hsa-miR-630, hsa-miR-637, hsa-miR-642a-5p, hsa-miR-648, hsa-miR-6499-3p, hsa-miR-650, hsa-miR-6511a-5p, hsa-miR-6516-3p, hsa-miR-6516-5p, hsa-miR-655-3p, hsa-miR-657,
hsa-miR-658, hsa-miR-661, hsa-miR-670-3p, hsa-miR-670-5p, hsa-miR-6715a-3p, hsa-miR-6721-5p, hsa-miR-6722-3p, hsa-miR-6724-5p, hsa-miR-6733-3p, hsa-miR-6733-5p, hsa-miR-6734-5p, hsa-miR-6738-5p, hsa-miR-6739-5p, hsa-miR-6741-3p, hsa-miR-6742-3p, hsa-miR-675-3p, hsa-miR-6751-3p, hsa-miR-6754-5p, hsa-miR-6756-3p, hsa-miR-6756-5p, hsa-miR-6758-3p, hsa-miR-6758-5p, hsa-miR-6762-5p, hsa-miR-6765-5p, hsa-miR-6766-5p,
hsa-miR-6769b-3p, hsa-miR-6770-5p, hsa-miR-6773-5p, hsa-miR-6777-3p, hsa-miR-6777-5p, hsa-miR-6778-3p, hsa-miR-6779-3p, hsa-miR-6779-5p, hsa-miR-6780a-3p, hsa-miR-6780a-5p, hsa-miR-6783-3p, hsa-miR-6785-5p, hsa-miR-6791-5p, hsa-miR-6795-3p, hsa-miR-6799-5p, hsa-miR-6801-3p, hsa-miR-6806-5p, hsa-miR-6807-5p, hsa-miR-6808-5p, hsa-miR-6809-3p, hsa-miR-6810-3p, hsa-miR-6816-5p, hsa-miR-6817-3p, hsa-miR-6818-5p, hsa-miR-6823-5p,
hsa-miR-6825-5p, hsa-miR-6826-3p, hsa-miR-6831-5p, hsa-miR-6832-5p, hsa-miR-6833-3p, hsa-miR-6838-5p, hsa-miR-6845-3p, hsa-miR-6845-5p, hsa-miR-6846-5p, hsa-miR-6848-5p, hsa-miR-6852-5p, hsa-miR-6856-5p, hsa-miR-6857-5p, hsa-miR-6859-5p, hsa-miR-6866-5p, hsa-miR-6867-3p, hsa-miR-6867-5p, hsa-miR-6868-3p, hsa-miR-6870-3p, hsa-miR-6872-3p, hsa-miR-6873-3p, hsa-miR-6875-3p, hsa-miR-6877-5p, hsa-miR-6881-3p, hsa-miR-6883-5p,
hsa-miR-6885-3p, hsa-miR-6887-3p, hsa-miR-6888-3p, hsa-miR-6889-5p, hsa-miR-6893-5p, hsa-miR-6894-5p, hsa-miR-7-1-3p, hsa-miR-7-2-3p, hsa-miR-7-5p, hsa-miR-7106-5p, hsa-miR-7110-3p, hsa-miR-7111-3p, hsa-miR-7113-3p, hsa-miR-7151-3p, hsa-miR-7154-3p, hsa-miR-7157-5p, hsa-miR-7159-5p, hsa-miR-7160-5p, hsa-miR-7161-5p, hsa-miR-7162-3p, hsa-miR-762, hsa-miR-765, hsa-miR-766-5p, hsa-miR-769-5p, hsa-miR-7849-3p,
hsa-miR-7975, hsa-miR-7977, hsa-miR-7978, hsa-miR-8063, hsa-miR-8064, hsa-miR-8083, hsa-miR-8084, hsa-miR-8485, hsa-miR-874-5p, hsa-miR-877-5p, hsa-miR-892b, hsa-miR-9-5p, hsa-miR-92a-2-5p, hsa-miR-92a-3p, hsa-miR-92b-3p, hsa-miR-93-5p, hsa-miR-939-3p, hsa-miR-940, hsa-miR-942-5p, hsa-miR-95-5p, hsa-miR-96-5p, hsa-miR-98-5p

microRNA set: transforming growth factor beta binding (GO:0050431)
